# L-threonine catabolic process

Organism: Danio rerio
Source: Gene Ontology annotations
Aspect: biological process
Evidence codes: IBA biological aspect of ancestor; IEA electronic annotation

The chemical reactions and pathways resulting in the breakdown of L-threonine.

Genes annotated directly (2):
- gcat (glycine C-acetyltransferase): involved in, IEA
- sdsl (serine dehydratase-like): involved in, IBA

Identifier: GO:0006567
Synonyms: threonine breakdown; threonine catabolism; threonine degradation
Parent terms: is a L-threonine metabolic process; is a amino acid catabolic process; is a proteinogenic amino acid catabolic process
